ITGA8
Homo sapiens, Enrichr library BioPlex 2017

Set type: proteins that physically interact with the named protein or belong to its complex
Resource: http://bioplex.hms.harvard.edu/

Genes (13):
- ART3 (ADP-ribosyltransferase 3 (inactive))
- BTNL8 (butyrophilin like 8)
- CALR3 (calreticulin 3)
- CCL22 (C-C motif chemokine ligand 22)
- CLU (clusterin)
- DKKL1 (dickkopf like acrosomal protein 1)
- PNLIPRP1 (pancreatic lipase related protein 1)
- PTPRK (protein tyrosine phosphatase receptor type K)
- SCGB1D4 (secretoglobin family 1D member 4)
- ST8SIA4 (ST8 alpha-N-acetyl-neuraminide alpha-2,8-sialyltransferase 4)
- SUSD4 (sushi domain containing 4)
- TAFAZZIN (tafazzin, phospholipid-lysophospholipid transacylase)
- TMEM25 (transmembrane protein 25)
